Organism: Homo sapiens
Source: ChEA3 tissue library, pancreas
Content: genes co-expressed with the factor in samples of this tissue

Co-expressed genes (300):
HELQ ZNF699 ZNF564 TASP1 ZNF79 KLHL20 IFIT5 R3HCC1L ZNF222 ZNF253 ZNF14 TRIM23 ZNF616 NSUN6 MIS12 METTL14 SCFD1 ZNF227 ZBTB14 ZNF175 HDX RLF TRAPPC13 ZNF350 MTF1
SOCS4 RIC8B CEP120 KDM4C KLHL28 ZNF582 AQP4 ZNF230 ZNF510 TBCEL ING3 AGGF1 GLT1D1 SNX13 RP11-113D6.10 ZNF614 ZNF197 TDRD3 ZNF287 KANSL2 ZNF852 C3orf38 ATF2 KLHL8 TMEM170B
IKZF5 CDC40 USP51 MTERF1 ZNF181 SNX2 ABHD17B NFXL1 THAP5 RP5-1052I5.2 CACUL1 SGCZ RP11-724O16.1 ZFP28 KLHL27 ZNF624 ZNF25 DENND1B SOS2 TRMT5 GPRASP3 WDR47 FBXL4 ZZZ3 BBS12
ZNF45 RMDN2 ZNF484 TRAF6 ZNF132 RC3H1 APPL1 TRMT10A EPS15 DPP8 RP11-366M4.11 CNOT6L EPC2 ZNF491 ZNF613 DCUN1D4 AP5M1 ZNF816 ZNF415 CYLD SNRPGP4 ZNF322 GIN1 ZBED8L ZNF81
LYSMD3 CNOT8 CARNMT1 H4C1 CPEB3 ACTR6 RBM18 ZPBP INSM2 ATG4A DYRK3 MAP2K4 CCDC121 PTPN4 CGRRF1 ZDHHC21 ZNF148 FBXL3 WDR20 PIK3CA ZFP3 FIP1L1 HIPK3 SLC25A12 RAB22A
PPP4R3B UBE2W TANK CERT1 SIKE1 RP11-167N24.3 CDK8 BMS1P16 TTBK2 TSNAX BMAL1 ZNF654 RAPGEF6 ANGPTL5 FAM120B TTC21B IFT88 RSBN1 SENP6 DMXL1 ZNF836 ANKRD46 HCFC2 ZNF649 NDUFAF4P1
RP11-844G16.1 RCBTB1 ELOCP22 TOGARAM1 FAM47E-STBD1 FBXO38 CEPT1 SLU7 CCNT1 USP30 TRIM61 NEK4 RAD17 SPATA7 FDPSP3 ZKSCAN7 NLGN1 SCGB2A2 OGFOD1P1 SETX TMEM184C ZNF620 GPBP1 RP11-1319K7.1 RP11-195E2.2
THNSL1 ZNF570 RPL35AP33 POLR2M PJA2 LIN7C GVQW1 IPMK FAM209A ZNF225 RP3-354N19.3 OBI1 CREB1 FYTTD1 PRIMPOL FAM169A OR51C4P FNIP1 ZNF184 ZFAND4 ZNF41 ZNF559 DCAF17 METTL15 TBC1D23
RP11-244H3.4 EYA3 ZNF548 CSNK1G1 ZNF277 MFSD8 TIGD4 DLG2 DUSP19 SMAD5 FHIP2A RP11-467H10.1 LONRF1 WRN SGTB NDUFAF4P4 THUMPD3 RP11-483E23.3 RP11-63A23.2 ZNF845 PDS5B ATP5MKP1 PPM1A BRAF ZNF24
PIKFYVE INTS10 GPR34 ZNF410 RORA RMP64 C1QTNF3-AMACR ZNF12 ZNF180 BBS9 VPS54 BAG5 ARL14EP YTHDF2P1 TENT4B GPR137B GIGYF2 ZNF35 LRRC8B ZNF502 SYNJ1 ZNF709 ZBTB6 EIF4E3 RCAN3
RC3H2 GLYAT ZSCAN32 RABEP1 GORAB HNRNPA1P72 INVS PAPOLG RP11-366M4.15 CRNKL1 ZNF627 CCR9 TTC8 LYG1 VCPIP1 MYNN RP11-126M14.1 THAP9 BRWD1 PARG OR2C3 HACE1 SMIM8 BRAP NSUN3
ASB14 SLC71A1 NLRP13 CRBN SLC25A51 RP11-378J18.6 GAPDHP42 UIMC1 AC005730.2 ANKRD13C MED23 SESN1 POLK ATE1 RP11-235P11.1 RPL23AP63 PRKD3 KRABD4 USP38 EIF4ENIF1 DNAJC27 RP11-114G11.3 COPS2 EVI5 ATP6V1A

Transcription factor: ZNF615 (zinc finger protein 615)
